GO term: geranylgeranyl diphosphate synthase activity
Species: Schizosaccharomyces pombe
Database: Gene Ontology annotations
Description: Catalysis of the reaction: (2E,6E)-farnesyl diphosphate + isopentenyl diphosphate = (2E,6E,10E)-geranylgeranyl diphosphate + diphosphate.
Identifier: GO:0004311
Synonyms: farnesyltranstransferase activity; geranylgeranyl pyrophosphate synthase activity; geranylgeranyl pyrophosphate synthetase activity; geranylgeranyl-diphosphate synthase activity; geranylgeranyl-PP synthetase activity
Parent terms: is a prenyl diphosphate synthase activity
Aspect: molecular function
Evidence codes: IDA direct assay; IEA electronic annotation

Genes annotated directly (2):
- fps1 (geranyltranstransferase Fps1): contributes to, IDA (part of obsolete farnesyl diphosphate biosynthetic process, mevalonate pathway) PMID:17596513
- spo9 (ER farnesyl pyrophosphate synthetase Erg20): contributes to, IDA (part of obsolete farnesyl diphosphate biosynthetic process, mevalonate pathway) PMID:17596513 | enables, IEA
